microRNA set: extrinsic component of phagophore assembly site membrane (GO:0097632)
Species: Homo sapiens
Database: miEAA, GO Annotations indirect mature

microRNAs (93):
- hsa-miR-103a-3p
- hsa-miR-106a-5p
- hsa-miR-106b-5p
- hsa-miR-107
- hsa-miR-1262
- hsa-miR-1293
- hsa-miR-1304-3p
- hsa-miR-1307-3p
- hsa-miR-142-5p
- hsa-miR-152-3p
- hsa-miR-15a-5p
- hsa-miR-15b-5p
- hsa-miR-16-5p
- hsa-miR-17-5p
- hsa-miR-181a-5p
- hsa-miR-181b-5p
- hsa-miR-181c-5p
- hsa-miR-181d-5p
- hsa-miR-186-5p
- hsa-miR-195-5p
- hsa-miR-19a-3p
- hsa-miR-19b-3p
- hsa-miR-20a-5p
- hsa-miR-20b-5p
- hsa-miR-2278
- hsa-miR-302a-3p
- hsa-miR-302b-3p
- hsa-miR-302c-3p
- hsa-miR-302d-3p
- hsa-miR-302e
- hsa-miR-3163
- hsa-miR-320a-3p
- hsa-miR-320b
- hsa-miR-320c
- hsa-miR-320d
- hsa-miR-320e
- hsa-miR-335-5p
- hsa-miR-3609
- hsa-miR-363-5p
- hsa-miR-372-3p
- hsa-miR-373-3p
- hsa-miR-423-5p
- hsa-miR-424-5p
- hsa-miR-4429
- hsa-miR-4468
- hsa-miR-4483
- hsa-miR-4638-5p
- hsa-miR-4701-3p
- hsa-miR-4772-3p
- hsa-miR-4783-3p
- hsa-miR-4796-3p
- hsa-miR-497-5p
- hsa-miR-498-5p
- hsa-miR-5001-3p
- hsa-miR-519d-3p
- hsa-miR-520a-3p
- hsa-miR-520b-3p
- hsa-miR-520c-3p
- hsa-miR-520d-3p
- hsa-miR-520e-3p
- hsa-miR-520f-3p
- hsa-miR-526b-3p
- hsa-miR-545-3p
- hsa-miR-548ah-5p
- hsa-miR-548p
- hsa-miR-5589-5p
- hsa-miR-5590-3p
- hsa-miR-586
- hsa-miR-593-3p
- hsa-miR-595
- hsa-miR-6082
- hsa-miR-636
- hsa-miR-6501-3p
- hsa-miR-651-5p
- hsa-miR-671-3p
- hsa-miR-6736-5p
- hsa-miR-6741-3p
- hsa-miR-6741-5p
- hsa-miR-6745
- hsa-miR-6756-5p
- hsa-miR-6766-5p
- hsa-miR-6769a-5p
- hsa-miR-6769b-5p
- hsa-miR-6776-5p
- hsa-miR-6778-3p
- hsa-miR-6791-3p
- hsa-miR-6818-3p
- hsa-miR-6829-3p
- hsa-miR-6836-3p
- hsa-miR-6838-5p
- hsa-miR-6890-3p
- hsa-miR-6895-3p
- hsa-miR-93-5p
